# PMC8123229-peerj-09-11169-s002.docx-0-Up 1

Organism: Homo sapiens
Source: Enrichr library Rummagene signatures
Set type: gene sets mined from supplementary tables of open-access papers
Resource: https://rummagene.com/

Labelled up (155):
ABCA13, ACOX1, ACVRL1, ADAM9, ADORA2B, ALPK1, ANKRD22, ANPEP, APBB2, APH1B, APMAP, AQP9, ARG1, ARHGAP26, ARRB2, ARRDC4, ASAP1, ATF6, ATP9A, B3GNT5, BAMBI, BASP1, BAZ1A, BBS9, BCAT1,
BCL3, BCL6, BEX1, BEX2, BRI3, C5AR1, CA4, CALD1, CAV2, CCPG1, CCR1, CDC42EP3, CDK5RAP2, CEP19, COL17A1, COL7A1, CPD, CSTA, CYB5R4, CYYR1, DSE, DUSP3, EGF, ELANE, ENTPD7,
ETS2, FBXL5, FLOT1, FRAT1, GALNT14, GNG10, GNG5, GNG5B, GPCPD1, GRB10, GSN, GYG1, HDAC4, HHEX, HOXA9, HPGD, HRH2, IGF2BP3, IL1RAP, IMPDH1, INTU, ITGA2B, ITGAX, ITGB3, ITGB5,
KCNE3, KCNJ15, LONRF3, LRG1, LRPAP1, LRRN1, MANSC1, MGAM, MSRB3, MXD1, MYL9, NABP1, NAMPT, NARF, NBN, NCF2, NEDD1, NOD2, NQO2, NUP214, PARP9, PDLIM7, PEAR1, PGD, PGM2,
PILRB, PIM3, PITX2, PLOD2, PLPP2, PROK2, PSTPIP2, PTAFR, RAB20, RAB24, RAB31, RALGAPA2, RAP1GAP, RETN, RHOBTB1, RNF24, RP2, SAA1, SAA2, SBNO2, SCN9A, SEL1L, SERPINA1, SGTB, SH3GLB1,
SIPA1L2, SIRPA, SLC1A3, SLC2A14, SLC2A3, SLC40A1, SMOX, SMPDL3A, ST6GALNAC3, STOM, STX3, SUCNR1, SV2A, SYTL4, TCF7L2, TCN2, TLR1, TLR5, TLR8, TNNI2, TREM1, TRIB1, TSHZ3, TSPAN2, TSPO,
TXN, UBE2C, VLDLR, VSIG10, WSB1

Study: PMC8123229
